# hyaline fibromatosis syndrome

Organism: Xenopus tropicalis
Source: Alliance of Genome Resources disease annotations
Evidence codes: IEA electronic annotation

A connective tissue disease characterized by abnormal growth of hyalinized fibrous tissue especially around the subcutaneous regions on the scalp, ears, neck, face, hands, and feet, gingival hypertrophy, joint contractures, and osteolytic bone lesions that has material basis in homozygous or compound heterozygous mutation in the ANTXR2 gene on chromosome 4q21.21.

Associated genes (1):
- antxr2 (ANTXR cell adhesion molecule 2): implicated via orthology, IEA based on ANTXR2 (Hsa)

Identifier: DOID:0111669
Synonyms: ANTXR2-RELATED CONDITION; Fibromatosis Hyalinica Multiplex Juvenilis; Fibromatosis Juvenile Hyaline; HFS; hyaline fibromatosis syndromes; infantile systemic hyalinoses
Parent terms: is a autosomal recessive disease; is a connective tissue disease; is a Genetic Skin Diseases
